Pcd15 neuroblast
Drosophila melanogaster, Alliance of Genome Resources curated wild-type expression

Neuroblast 15 of the dorsal central protocerebrum.

Identifier: FBbt:00005992
Parent terms: is a dorsal central protocerebral neuroblast

Genes expressed here (1):
- tll (tailless): (embryonic stage 10, in situ reporter) PMID:12835380; (embryonic stage 9, in situ reporter) PMID:12835380; 1 more
